Organism: Homo sapiens
Source: miEAA, miRPathDB Reactome mature

microRNAs (77):
hsa-miR-101-3p, hsa-miR-106b-5p, hsa-miR-125a-5p, hsa-miR-130a-3p, hsa-miR-130b-3p, hsa-miR-133a-5p, hsa-miR-135b-5p, hsa-miR-144-5p, hsa-miR-145-5p, hsa-miR-146a-5p, hsa-miR-148a-3p, hsa-miR-154-5p, hsa-miR-15a-5p, hsa-miR-15b-5p, hsa-miR-16-5p, hsa-miR-17-5p, hsa-miR-185-5p, hsa-miR-18a-5p, hsa-miR-195-5p, hsa-miR-199a-5p, hsa-miR-19a-3p, hsa-miR-19b-3p, hsa-miR-200a-5p, hsa-miR-200b-3p, hsa-miR-200b-5p,
hsa-miR-200c-3p, hsa-miR-20a-5p, hsa-miR-21-5p, hsa-miR-23b-3p, hsa-miR-24-3p, hsa-miR-27a-3p, hsa-miR-27b-3p, hsa-miR-29b-3p, hsa-miR-301a-3p, hsa-miR-301b-3p, hsa-miR-30c-5p, hsa-miR-31-5p, hsa-miR-3148, hsa-miR-323a-3p, hsa-miR-33a-3p, hsa-miR-34a-3p, hsa-miR-34a-5p, hsa-miR-34b-5p, hsa-miR-34c-5p, hsa-miR-3666, hsa-miR-3678-3p, hsa-miR-369-3p, hsa-miR-374b-5p, hsa-miR-376c-3p, hsa-miR-424-5p,
hsa-miR-429, hsa-miR-4295, hsa-miR-449a, hsa-miR-449b-5p, hsa-miR-454-3p, hsa-miR-4746-3p, hsa-miR-4799-5p, hsa-miR-484, hsa-miR-488-3p, hsa-miR-497-5p, hsa-miR-5002-3p, hsa-miR-503-5p, hsa-miR-5692b, hsa-miR-5692c, hsa-miR-574-3p, hsa-miR-590-5p, hsa-miR-615-3p, hsa-miR-629-5p, hsa-miR-653-5p, hsa-miR-6716-5p, hsa-miR-675-5p, hsa-miR-6765-5p, hsa-miR-6806-5p, hsa-miR-92a-1-5p, hsa-miR-93-5p,
hsa-miR-98-5p, hsa-miR-99a-5p

microRNA set: Signaling by TGF-beta Receptor Complex
